Relations of Homo sapiens CFAP161 in curated interaction databases, through Pathway Commons

CFAP161 interacts with AFG2A (IntAct/BioGRID) [PMID 27173435]; AFG2B (IntAct/BioGRID) [PMID 27173435]; BCL6 (IntAct/BioGRID) [PMID 32296183]; BUB1 (IntAct/BioGRID) [PMID 27173435]; CCDC150 (IntAct/BioGRID) [PMID 27173435]; CINP (IntAct/BioGRID) [PMID 32296183]; DCTPP1 (IntAct/BioGRID) [PMID 27173435]; DPYSL5 (IntAct/BioGRID) [PMID 27173435, 32296183]; EFHC1 (IntAct/BioGRID) [PMID 32296183]; EML5 (IntAct/BioGRID) [PMID 27173435]; MRE11 (IntAct/BioGRID) [PMID 27173435, 33961781]; NBN (BioGRID) [PMID 33961781]; RAD50 (IntAct/BioGRID) [PMID 27173435, 33961781].